Organism: Drosophila melanogaster
Source: FlyEnrichr library GO Molecular Function 2018
Set type: genes annotated to a Gene Ontology molecular function

Genes (16):
- CG4612 (uncharacterized protein)
- elav (embryonic lethal abnormal vision)
- fne (found in neurons)
- hfp (half pint)
- Hrb27C (Heterogeneous nuclear ribonucleoprotein at 27C)
- LS2 (Large Subunit 2)
- nonA-l (nonA-like)
- pAbp (poly(A) binding protein)
- Rbp6 (RNA-binding protein 6)
- shep (alan shepard)
- snf (sans fille)
- Srp54 (Splicing regulatory protein 54)
- ssx (sister-of-Sex-lethal)
- Sxl (Sex lethal)
- U2af38 (U2 small nuclear riboprotein auxiliary factor 38)
- U2af50 (U2 small nuclear riboprotein auxiliary factor 50)

Set: poly-pyrimidine tract binding (GO:0008187)
